# PMC5775519 F1

Organism: Homo sapiens
Source: Enrichr library PFOCR Pathways 2023
Set type: genes read from a pathway figure of a published paper
Resource: https://pfocr.wikipathways.org/

Genes (18):
- CGAS (cyclic GMP-AMP synthase)
- IFI16 (interferon gamma inducible protein 16)
- IFI203
- IFI203-PS
- IFI204
- IFI205
- IFI206
- IFI207
- IFI208
- IFI209
- IFI211
- IFI213
- IFI214
- IRF3 (interferon regulatory factor 3)
- IRF7 (interferon regulatory factor 7)
- MNDAL
- MYD88 (MYD88 innate immune signal transduction adaptor)
- TBK1 (TANK binding kinase 1)

Study: PMC5775519
